# GO0008607 phosphorylase kinase regulator activity

Organism: Homo sapiens
Source: miEAA, miRWalk GO mature

microRNAs (9):
- hsa-miR-1-3p
- hsa-miR-92a-3p
- hsa-miR-296-3p
- hsa-miR-93-3p
- hsa-miR-26b-5p
- hsa-miR-193b-3p
- hsa-miR-16-5p
- hsa-miR-342-5p
- hsa-miR-24-3p
